# HCC2218 (part 1 of 2)

Organism: Homo sapiens
Source: Harmonizome dataset CCLE Cell Line Gene CNV Profiles
Set type: cell line
Association: gene-cell line associations by copy number variation of gene across cell lines
Measurement: copy number variation by microarray

disease: primary ductal carcinoma (Cell Line Ontology, CLO_0003652)

High copy number (1260):
JPT1, GGA3, HOXB13, ABI3, CACNA1G-AS1, ZNF652, PRAC2, PRAC1, CALCOCO2, MRPS7, OTOP3, OTOP2, B4GALNT2, EME1, ACSF2, CDR2L, RSAD1, MIR3185, NUP85, PHOSPHO1, ATP5PD, MIR196A1, FLJ40194, FADS6, MIR3678,
XYLT2, CHAD, EPN3, MYCBPAP, KCTD2, LOC100287042, IGF2BP1, MIF4GD, PHB1, SNF8, SDK2, MRPL27, GRIN2C, NT5C, TTLL6, RPL38, UBE2Z, LRRC59, FDXR, GIP, MRPL58, USH1G, SLC16A5, CACNA1G, SLC25A19,
GRB2, SUMO2, HID1, ASIC2, SPATA20, ARMC7, ATP5MC1, GNGT2, NAT9, MIR3615, SLC38A12, NHERF1, CD300LF, GPRC5C, CD300A, KIF19, RAB37, GPR142, BTBD17, CD300LB, DNAI2, MGC16275, CD300E, TTYH2, CD300LD-AS1,
CD300LD, CD300C, STUM, PARP1, ACBD3, SRP9, MIXL1, H3-3A, LEFTY1, PYCR2, SDE2, LEFTY2, TMEM63A, LOC284080, DLX3, TMEM92, DLX4, SGCA, H1-9P, PPP1R9B, COL1A1, ITGA3, PDK2, SAMD14, HOXB-AS3,
HOXB1, HOXB6, HOXB7, MIR10A, HOXB2, HOXB3, HOXB4, HOXB5, HOXB8, HOXB9, INTS2, PTRH2, CLTC, JMJD4, ZNF847P, LOC100130093, LBR, WNT9A, SNAP47, MIR5008, GJC2, PRSS38, IBA57, GUK1, ZNF678,
C1orf35, MIR3620, MRPL55, WNT3A, ARF1, TAF5L, URB2, ABCB10, RNF187, ACTA1, NUP133, SPHAR, RAB4A, H2BC26, H2AC25, PGBD5, MIR4666A, TRIM17, MAP10, H3-4, NTPCR, SIPA1L2, CAPN9, AGT, TTC13,
EXOC8, MIR1182, FAM89A, ARV1, SPRTN, FSAF1, GNPAT, LOC149373, COG2, DISC2, ITGB4, TRIM11, EGLN1, SAP30BP, DUSP5P1, RHOU, CCSAP, LOC400620, ITPKB, PSEN2, COQ8A, CDC42BPA, NXPH3, NGFR, SLC35B1,
SPOP, ENAH, LINC00469, CACNG1, HELZ, MIR634, CACNG5, WFIKKN2, TOB1-AS1, TOB1, LUC7L3, ABCC3, ANKRD40, BRIP1, TMEM94, MYO15B, TSEN54, LLGL2, MAGEA10, ERLN, SMIM5, MED13, LOC100533997, RECQL5, CASKIN2,
LIN9, MIR4737, RNFT1, CA4, SCARNA20, TBC1D3P1-DHX40P1, HEATR6, WFDC21P, RPS6KB1, LOC653653, CHCT1, APPBP2, USP32, PPM1D, SPAG9, SKAP1, C1orf198, TSNAX, SNRPD2P2, TRIM67, OBSCN, SNTG1, ZNF830, CCT6B, KAT7,
TAC4, FLJ45513, FAM117A, LYPLAL1, TGFB2-AS1, LYPLAL1-AS1, TGFB2, RRP15, LINC00210, MIR664A, SNORA36B, MIR215, MIR194-1, IARS2, BPNT1, SLC30A10, EPRS1, RNU5F-1, RAB3GAP2, AURKAP1, CA10, MIR4742, CNIH3, BCAS3, FBXO28,
WDR26, CNIH4, MIR320B2, DEGS1, NVL, TP53BP2, LINC02875, NACA2, TBX4, TBX2, PCNX2, CACNG4, CCDC185, TLR5, SUSD4, TP53I13, ANKRD13B, GIT1, ABHD15, MIR21, VMP1, SHLD2P1, LINC00582, GALNT2, LIG3,
LINC02817, DNAH14, METTL2A, NOMO3, TAOK1, MIR4523, NUFIP2, HLX, MTARC1, MARK1, C1orf115, MTARC2, CAPN8, TUBD1, AA06, BROX, FAM177B, MIA3, AIDA, HHIPL2, TAF1A, DISP1, PRKCA, DUSP10, TLK2,
OR2T29, OR2T34, CAPN2, POU5F1P4, UTP18, NME1-NME2, NME1, NME2, SPACA3, SSH2, MSTO1, MIR555, PPIAL4E, ASH1L-AS1, GREM2, RUSC1-AS1, RUSC1, PKLR, FDPS, HCN3, MBTD1, ADAM15, DCST1, EFNA4, EFNA3,
LOC100505666, PPY2P, VEZF1, SRSF1, CDK12, CLK2, ENTREP3, SCAMP3, CHRNB2, ADAR, MIR4732, MIR451B, MIR451A, MIR144, SPRR2G, SPRR2C, LORICRIN, LELP1, PRR9, PYY2, NLK, DHRS13, FLOT2, SNORD4B, SNORD4A,
TLCD1, SNORD42B, SNORD42A, RPL23A, RAB34, SPRR4, SPRR1A, ERAL1, FAM222B, LGALS9, PMVK, CKS1B, LENEP, MIR4258, PYGO2, PBXIP1, SHC1, FLAD1, ZBTB7B, DCST2, SHE, UBE2Q1, MAP3K21, MIR4522, WSB1,
EPHX1, PROCA1, LTAP1, HAX1, AQP10, ATP8B2, UBAP2L, CFAP141, TPM3, MIR190B, ASH1L, LPO, MPO, OR4D1, OR4D2, EPX, MSX2P1, MKS1, RPS7P5, MIR1537, KRT18P55, DYNLL2, SUPT4H1, TSPOAP1, MIR142,
MIR4736, NEUROD2, ERO1B, NID1, GPR137B, LGALS8-AS1, SEZ6, SPRR2F, PIPOX, SPRR3, SPRR1B, PHF12, KCNN3, IL6R, PGLYRP3, PGLYRP4, S100A7P3, S100A7A, LCE6A, SMCP, IVL, TRAF4, NEK8, MIR4427, KCNK1,
GNG4, LCE1B, LCE1A, LCE1C, KSR1, HNRNPA1P33, S100A7, ZP4, LOC100130331, TDRD10, TBC1D3P5, PPP1R1B, NPY4R, LINC01139, S100A6, RPS27, DENND4B, SLC39A1, RAB13, JTB, CRTC2, CREB3L4, SLC27A3, GATAD2B, ILF2,
NPR1, SNAPIN, SDF2, SUPT6H, LCE5A, CRCT1, ZBTB18, LCE3E, CRNN, DESI2, LCE3D, SEBOX, MIR4723, VTN, VMA12, TMEM97, IFT20, CHTOP, S100A13, S100A14, S100A16, S100A1, ADSS2, TSPOAP1-AS1, SPRR2D,
SPRR2A, PSMD12, LYST, MIR3123, B3GALNT2, GGPS1, TBCE, MIR4273, SPRR2B, HEATR1, MIR92B, MUC1, THBS3, MTX1, SPRR2E, EFNA1, DPM3, SLC50A1, S100A5, SPATA17, NBPF15, SLC35F3, FH, LINC01347, ACTN2,
APOH, SARM1, CHRM3, NBPF14, SLC13A2, SPAG5-AS1, SPAG5, RSKR, ALDOC, INTS3, BLTP2, EIF4A3, GAA, FLG, FLG2, NUP210L, POLDIP2, TNFAIP1, MAP1LC3C, EFCAB5, S100A4, S100A3, S100A2, HSF5, RNF43,
SEPTIN4, MTMR4, ATP6V1H, S100A8, MIR4671, EXO1, KPNA2, TCEA1, RGS20, S100A9, LGALS8, MTR, EDARADD, KRTCAP2, GOLGA8T, TRIM46, CARD14, SPMIP3, MIR4739, MOS, MTFR1, CHML, OPN3, LOC339529, ARMC1,
MIR4753, MRPL15, LOC401463, BHLHE22, LINC00251, FOXN1, PIGS, UNC119, CHCHD7, DRC8, LINC01289, AXIN2, CATSPERE, SLC46A1, OR2L1P, OR2L5, OR2AK2, S100A12, ZNF669, LINC02897, PLD5, ZNF670, OR2T5, SOX17, LINC00967,
CRH, LYPLA1, LINC00842, RPS20, SNORD54, ENPP7, TCAP, PNMT, STARD3, PTTG3P, WDR64, SNHG6, SNORD87, MCMDC2, TCF24, COPS5, HNRNPU, COX20, MIR4677, PPP1R42, GNA13, AMZ2P1, NBPF10, RPTN, TCHHL1,
S100A11, TCHH, HRNR, KMO, PCMTD1, PDE7A, PLEKHM1P1, OR2T27, ZNF496, VN1R5, NLRP3, OR2C3, GCSAML-AS1, OR2W5, NOL11, SNORA38B, OR2G3, OR2B11, GCSAML, OR2G2, LOC729683, LIMD2, STRADA, CYP7B1, KIF26B,
OR2L3, OR2L2, OR2T4, OR2M1P, ARID4B, OR2T33, OR2M7, OR14C36, OR2T12, OR2M2, OR2M4, OR2M3, MIR5087, MIR3916, OR2M5, TACO1, MIR124-2, MIR124-2HG, LINC00968, PENK, BPNT2, LINC01299, NPBWR1, RRS1, PREX2,
RRS1-DT, ADHFE1, PRR29, ICAM2, ERN1, COA6, RP1, GH2, TCAM1P, GH1, CSH2, CD79B, CSH1, C17orf58, BPTF, OR13G1, OR14A16, OR11L1, OR2W3, TMEM68, OR1C1, TRIM58, OR6F1, OPRK1, TEX14,
RAD51C, TARBP1, LOC100507351, DISC1, CBX8, CBX2, MGAT5B, LINC01354, ALKAL1, SCARNA16, SNHG20, MIR4316, S100A10, C2CD4D, THEM5, THEM4, LOC100132111, LINGO4, OR14I1, RORC, TDRKH, RIIAD1, OAZ3, MRPL9, GJA8,
KCNJ2-AS1, KCNJ2, DNAJC5B, RGS9, TRIM55, OR2T6, CA8, RAB2A, LINC01341, FTSJ3, PSMC5, CCDC47, DDX42, SMARCD2, CBX4, GJA5, H3C13, FCGR1A, FLJ45079, ZNF124, MAP3K3, SBF1P1, H2BC20P, UBXN2B, C8orf44,
VCPIP1, VXN, CYP7A1, LOC286189, SGK3, LOC100507651, LOC286177, LINC00588, SDR16C5, C8orf44-SGK3, MIR554, CGN, TUFT1, MYBL1, NKAIN3, GGH, TTPA, OR2L8, OR2T8, ZNF695, SCN4A, LOC255654, CSHL1, OR2G6, KCNH6,
ACE, CYB561, MIR4524B, MIR4524A, ABCA6, LOC100505718, LCE2C, LCE2B, LCE2D, LCE3A, LCE2A, KPLCE, LCE4A, MIR548H4, OR2T1, ZNF670-ZNF695, LYN, MIR636, LOC100130298, METTL23, SRSF2, MTMR11, SF3B4, TSNAX-DISC1, CSPP1,
RGS7, ZNF692, ZNF672, MIR3124, SH3BP5L, PGBD2, PGAP3, MILR1, SDCCAG8, MIR5047, MIR3064, POLG2, SDCBP, GPHRB, DDX5, CELF3, SNX27, OR2T11, KCNJ16, ARHGAP27P1, OR2T3, FAM20A, CDC42SE1, C1orf56, MLLT11,
TIPE2, SEMA6C, HJV, LYSMD1, GABPB2, PITPNC1, PRKAR1A, MIR635, WIPI1, SLC16A6, ARSG, SMG8, SCCPDH, SNORD104, SNORA50C, AANAT, LOC440461, CCDC40, TFB2M, XKR4, FAM110B, ABCA10, TGS1, KPRP, LCE1F,
AHCTF1, ZNF717, DCAF7, PLAG1, ABCA9, PPM1E, ABCA8, OTUD7B, C8orf34, SETDB1, LINC01132, IRF2BP2, LINC00184, PECAM1, PDZK1, MFSD11, SOCS3, JMJD6, LYPD8, ST6GALNAC1, ANXA9, CERS2, BNIPL, MINDY1, PRUNE1,
CHD7, SNORD1A, SNORD1B, ST6GALNAC2, ARFGEF1, YTHDF3, NSMAF, CEP95, RBM8A, NUDT17, GNRHR2, POLR3C, TXNIP, PDIA3P1, SELENBP1, CHD1L, PRDM14, TNFAIP8L2-SCNM1, OR2L13, SCNM1, UBE2O, CNST, MIR301A, PRR11, MIR454,
SKA2, ACP6, BCL9, MIR4729, YPEL2, GDPD1, PRCD, CYGB, SNORD1C, SNHG16, SEC14L1, AMZ2, SLCO5A1, RHBDF2, PEX11B, PIAS3, ANKRD35, ABCA5, GBA1, GRB7, MIEN1, MIR4728, CD160, PSMB4, H2BC21,
H2AC21, H2AC20, VPS72, TMOD4, GPHRA, PLEKHO1, MXRA7, DHX40, SMURF2, POLR3GL, ANKRD34A, LIX1L, AKT3, PRKAB2, LINC00624, FMO5, LINC00674, PSMD4, RFX5, ZNF687, PI4KB, PIP5K1A, SYNGR2, TK1, AFMID,
IL40, TMC6, TMC8, BIRC5, TMEM235, TEX2, TOX, TNRC6C, MARCHF10, TBC1D3P2, ITGA10, PRPF3, EYA1, RB1CC1, C1orf54, ANP32E, CA14, APH1A, CIART, GBA1LP, PGS1, ERBB2, TANC2, TBC1D16, POGZ,
MIR4470, SV2A, BOLA1, OR2T10, SULF1, XKR9, LOC286190, TRAM1, LACTB2, VPS45, LOC728989, NCOA2, ECM1, FALEC, MRPS21, CTSK, DNAH17, ASPH, CEP112, CTSS, ENSA, GOLPH3L, HORMAD1, MCL1, ADAMTSL4,
MIR4257, HYDIN2, TARS2, RPRD2, EFCAB3, MRC2, MSMB, NCOA4, MSC, LINC02906, TRPA1, FSBP, TMEM67, RAD54B, ST18, SEC22B, RNF115, CIBAR1, RBM12B-AS1, RBM12B, GEM, CDH17, NLE1, RAD51D, FNDC8,
RFFL, RAD51L3-RFFL, TRIQK, PDP1, MIR378D2, EYS, LOC100132891, LOC100288748, LOC392232, CIBAR1-DT, ARRDC3-AS1, ARRDC3, POLR3G, LYSMD3, MBLAC2, SLF1, UNC45B, FLJ46284, CPNE3, TENT2, PSKH2, ZC2HC1A, IL7, PKIA, MIR3660,
PEX2, TRIM37, FAM81B, CLVS1, OR2T2, UBE2W, LY96, TMEM70, ELOC, HEY1, MIR9-2, POU5F2, CCNH, MIR4280, RASA1, TMEM161B-DT, PLEKHF2, ZFHX4-AS1, GPR150, RFESD, TMEM161B, ZFHX4, CETN3, TERF1, SBSPON,
MIR548AO, INTS8, JPH1, CMYA5, RBIS, GDAP1, PI15, SEPTIN9, CRISPLD1, LOC100500773, MIR2277, GDF6, SNX16, E2F5, CHMP4C, SLC10A5, ZFAND1, IMPA1, MIR5681A, MIR5681B, FLJ39080, MIR2052, CRHBP, AGGF1, ZBED3,
SNORA47, RPL7, RDH10, NR2F1, STAU2-AS1, SNORD138, COX7C, CA13, CA3, CA2, LINC01554, GLRX, RHOBTB3, SPATA9, NR2F1-AS1, TSPYL5, ERAP2, SMYD3, CNGB3, CAST, ERAP1, MTX3, ESRP1, THBS4, JMY,
IQSEC3, HOMER1, STMN2, MIR9-2HG, RBM34, CCL2, CCL7, CCL11, NDUFAF6, MIR3150B, MIR3150A, TP53INP1, ARSK, CCNE2, LINC01298, OTP, F2R, NCRUPAR, S100Z, F2RL2, TBCA, RIOK2, SCAMP1, LIX1, LHFPL2,
WWP1, RMDN1, FABP5, ELL2, ZBED3-AS1, LOC100130301, SCARNA18, MIR3977, TMEM167A, XRCC4, STAU2, ATP6V0D2, MIR875, MIR599, CA1, PMP2, LNPEP, SKIC3, DPY19L4, ATG10, SERINC5, MRPS28, MEF2C, PCSK1, CCL8,
BHMT, BHMT2, MIR5003, CCL13, WDR41, ZCCHC9, PDE8B, COX6C, F2RL1, OTUD6B, MIR4661, RGS22, NBPF22P, RPS23, ANKRD34B, FAM151B, ZFYVE16, CRSP8P, MTDH, MIR583, LOC644936, CTHRC1, ACOT12, FZD6, HAPLN1,
VCAN, RUNX1T1, FABP12, FABP4, FABP9, SLC7A13, MMP16, KIAA0825, SLC25A32, MIR548D1, MIR548AA1, DCAF4L2, PAG1, MIR3151, BAALC-AS1, MIR5708, BAALC-AS2, TPD52, RGMB-AS1, DMGDH, RPL30, SNORA72, TSSK1B, CFAP418, CCL1,
AGAP4, RIDA, YTHDC2, PIP4P2, AGAP7P, AP3B1, RASGRF2, ARSB, MTRNR2L2, DHFR, LAPTM4B, C5orf24, CAMLG, DDX46, KCNS2, MCTP1, ATP6V1C1, SLC26A7, TSLP, RIPK2, HNF4G, ATP6AP1L, DCAF13, C8orf88, CNBD1,
ERICH5, CATSPER3, MIR4461, TXNDC15, PCBD2, RNF19A, ACSL6, SLEAR, BAALC, FBXO43, POLR2K, PTDSS1, RGMB, IL3, CSF2, LOC100289230, ZBTB10, ADGRV1, PITX1, CHD1, P4HA2, EPB41L4A-AS2, MIR1289-2, MSH3, POP1,
STARD4, SEC24A, FAM174A, SMAD5-AS1, LOC340074, SLC25A48, IL9, PABPC1, KCNN2, TMEM98

Low copy number (2154):
PISRT1, DBR1, PRR23A, PRR23B, MRAS, ESYT3, STXBP5L, PLXNA1, RNF7, FOXL2NB, SOX14, BPESC1, FOXL2, ORC4, A4GNT, CLDN18, RASA2, GRK7, TRIM42, ATP1B3, DIPK2A, MRPS22, RBP1, RBP2, COPB2,
PIK3CB, CEP70, SPSB4, CDH1, CDH3, LRRC37A2, ASTE1, LRRC37A, ARL17B, RUVBL1, SEC61A1, ABTB1, PODXL2, MCM2, KBTBD12, TPRA1, RAB7A, CFAP92, LOC653712, RHO, H1-8, ACAD9, RPN1, GP9, LINC01565,
RAB43, KLF15, SNORA7B, MBD4, TRH, CNBP, HMCES, COPG1, ISY1, ISY1-RAB43, IFT122, TMCC1, TMCC1-DT, NME9, ARMC8, DUSP19, RAP2B, SLC33A1, SSR3, TIPARP-AS1, TIPARP, CCNL1, PA2G4P4, LINC00881, PTX3,
MLF1, NUP210P1, TXNRD3, CHST13, UROC1, COL6A4P2, WWTR1-AS1, PLSCR2, PLSCR4, TM4SF18, PFN2, LOC646903, TM4SF1, TM4SF4, PLOD2, AGTR1, ANKUB1, COMMD2, HLTF, HLTF-AS1, GYG1, HPS3, CP, MIR548AQ, NMNAT3,
ZIC4, ZIC1, ALDH1L1-AS1, CBX1, MIR1203, SNX11, NFE2L1, PNPO, PRR15L, MIR152, COPZ2, CDK5RAP3, MRPL45P2, SP6, TBKBP1, NPEPPS, KPNB1, MYL4, SP2, SCRN2, LRRC46, MRPL10, TBX21, WNT3, RPRML,
MIR5089, WNT9B, GOSR2, CPA3, TSC22D2, SERP1, EIF2A, GPR171, ERICH6, CLRN1-AS1, SIAH2, BFSP2, EFCC1, C3orf36, SRPRB, CEP63, KY, ANAPC13, MIR4788, AMOTL2, RYK, CHST2, SLC9A9-AS1, TF, CDV3,
FAIM, MIR548I1, PAQR9, PXYLP1, RHBDD1, LOC100507389, LOC100289361, PRR23C, ATR, XRN1, TRPC1, PIK3R4, ATP2C1, PLS1, GPR87, P2RY14, P2RY13, ACKR4, UBA5, NPHP3, RNF13, DNAJB8-AS1, DNAJB8, LOC90246, GATA2,
H1-10-AS1, H1-10, KCNAB1-AS2, P2RY1, LINC02877, ARHGEF26, ARHGEF26-AS1, LOC100507537, PLCH1, DHX36, MIR3919, SLC66A1LP, GFM1, LXN, GPR149, LINC00880, LEKR1, KCNAB1-AS1, IL20RB, C3orf22, FAM86JP, ZXDC, CFAP100, COL6A6, PLSCR5,
WWTR1, DNAJC13, AADACL2, IGSF10, AADACP1, ALDH1L1-AS2, SLC41A3, NRCAM, MISO1, DAPL1, CDC27, EFCAB13, ITGB3, SLC25A36, SHOX2, LOC339874, NUDT16L2P, NUDT16, SNORA58, CLRN1, MUC13, GK5, KIF2B, B3GALNT1, SMC4,
MIR15B, TRIM59, IL12A, MIR16-2, IFT80, SCARNA7, C3orf80, ARL14, CLSTN2, NCK2, MIR5704, MSL2, P2RY12, ALG1L1P, EFCAB12, ROPN1B, RPL32P3, MGLL, MFSD1, GMPS, LINC00886, NSF, SUCNR1, MIR5186, ALDH1L1,
LINC02210, ARF2P, NMD3, SPTSSB, OTOL1, CHCHD6, CCDC14, ROPN1, MIR5002, CPB1, MRPL3, SLC35G2, BET1, GNG11, TFPI2, MIR4652, MIR489, MIR653, HEPACAM2, MIR5092, HEG1, SNX4, UMPS, ZNF148, OSBPL11,
GNGT1, PEG10, SGCE, NCK1, CASD1, COL1A2, HLF, ACP3, MMD, KPNA4, STXBP4, COX11, ACVR2A, U2SURP, PPP2R3A, VEPH1, RARRES1, MED12L, PLXND1, PLEKHB1, MME, NPHP3-AS1, MBNL1-AS1, PLSCR1, STH,
HSPBAP1, SLC49A4, LOC100129550, CYP51A1, OSBPL7, SAMD9, MGC16142, PEX1, RBM48, FAM133B, SAMD9L, GATAD1, LRRD1, PSMB3, FBXO47, PIP4K2B, LRRC37A11P, SPMAP1, MIR4727, SNORA21, CWC25, ZPBP2, GSDMB, MYLK-AS1, MED1,
STAC2, CACNB1, RPL19, ARL5C, DZIP1L, PDK4, PON2, ASB4, DLX5, SEM1, MIR591, DLX6, DLX6-AS1, SDHAF3, VPS50, ITGB5, FZD1, ADAM11, HIGD1B, ARHGAP27, GJC1, EFTUD2, SLCO2A1, FMNL1, SPATA32,
MAP3K14-AS1, C1QL1, MAP3K14, KIF18B, HEXIM1, HEXIM2, GFAP, DNAAF19, MTERF1, TOM1L1, TOPBP1, FABP3, SERINC2, ZCCHC17, SNRNP40, NKAIN1, TFDP2, NQO1, NOB1, MIR1538, MAPT-IT1, SDC3, SNORD103C, RAB6A, PARP15,
PARP14, DTX3L, CISD3, GPR179, MRPL45, MLLT6, PCGF2, MIR4734, MIR4726, CLEC18C, ORMDL3, KRIT1, LRRC3C, GSDMA, PSMD3, CSF3, ANKIB1, LOC100131347, LASP1NB, RPL23, CD86, KPNA1, WDR5B, FAM162A, GOLGB1,
IQCB1, IKZF3, AKAP9, FBXL20, PLXDC1, PON3, DPY19L2P4, LOC100506136, CALCR, SPDYE7P, SLC12A8, SBDSP1, MLXIPL, TBL2, BCL7B, FKBP6, FZD9, TRIM50, NSUN5, VPS4A, TMED6, NIP7, COG8, PDF, TERF2,
TEX47, CFAP44-AS1, GAP43, QTRT2, ZNF80, DRD3, TMPRSS7, SLC9C1, GCSAM, TAGLN3, MIR567, C3orf52, STEAP4, ZBED2, SRI, NECTIN3-AS1, CD200R1, RMP64, CCDC80, SLC35A5, GTPBP8, CD200R1L, DHX8, ETV4, CFAP97D1,
HGF, GNAI1, GNAT3, SOST, DUSP3, TMEM101, NAGS, MPP3, FAM215A, ITGA2B, MPP2, CD300LG, PPY, CCDC43, MEIOC, ACBD4, FZD2, DBF4, SLC25A40, TEX55, TMEM14EP, NDUFB4, LRRC58, MIR198, PPP1R9A
